microRNA set: UBE2D2
Species: Homo sapiens
Database: miEAA, miRTarBase mature

microRNAs (55):
hsa-miR-192-5p hsa-miR-130b-3p hsa-let-7b-5p hsa-miR-559 hsa-miR-548y hsa-miR-551b-5p hsa-miR-5093 hsa-miR-30c-5p hsa-miR-548o-5p hsa-miR-548ae-5p hsa-miR-548ay-5p hsa-miR-7852-3p hsa-miR-4274 hsa-miR-7853-5p hsa-miR-548j-5p hsa-miR-548bb-5p hsa-miR-301a-3p hsa-miR-944 hsa-miR-548w hsa-miR-376a-3p hsa-miR-4473 hsa-miR-215-5p hsa-miR-548ap-5p hsa-miR-548h-5p hsa-miR-548i
hsa-miR-454-3p hsa-miR-518a-5p hsa-miR-548am-5p hsa-miR-10a-5p hsa-miR-376b-3p hsa-miR-548ab hsa-miR-3666 hsa-miR-527 hsa-miR-548c-5p hsa-miR-155-5p hsa-miR-548as-5p hsa-miR-548b-5p hsa-miR-548aq-5p hsa-miR-548ak hsa-miR-3924 hsa-miR-4674 hsa-miR-130a-3p hsa-miR-105-5p hsa-miR-4694-3p hsa-miR-548au-5p hsa-miR-3973 hsa-miR-548a-5p hsa-miR-4295 hsa-miR-548ar-5p hsa-miR-548d-5p
hsa-miR-4437 hsa-miR-548ad-5p hsa-miR-301b-3p hsa-miR-3668 hsa-miR-4671-3p
